Phenotype: mating efficiency: increased
Species: Saccharomyces cerevisiae S288C
Database: Saccharomyces Genome Database phenotype annotations
Description: The proportion of cells within a population that are able to mate.

Genes whose perturbation gives this phenotype (11):
- YJR084W (uncharacterized protein): null, classical genetics PMID:12446563
- MDM1 (Mdm1p): null, classical genetics PMID:16467474
- FUS3 (mitogen-activated serine/threonine-protein kinase FUS3): gain of function, classical genetics PMID:8049522
- RRI1 (COP9 signalosome catalytic subunit RRI1): null, classical genetics PMID:12446563
- CDC42 (Rho family GTPase CDC42): reduction of function, classical genetics PMID:31940256
- CSN9 (Csn9p): null, classical genetics PMID:12446563
- FLO8 (pseudo): overexpression, classical genetics PMID:25873380
- RAX1 (Rax1p): null, classical genetics PMID:16467474
- FIG2 (Fig2p): null, classical genetics, enhanced bilateral and unilateral mating in liquid culture assay at 30 deg C; 3.2 fold and 7.2 fold  PMID:9456310
- RGS2 (GTPase-activating protein RGS2): null, classical genetics PMID:16467474
- FLO1 (flocculin FLO1): overexpression, classical genetics PMID:25873380
